Organism: Homo sapiens
Source: Gene Ontology annotations
Aspect: molecular function
Evidence codes: IDA direct assay

Genes annotated directly (1):
- TGM2 (transglutaminase 2): enables, IDA (part of transcription initiation-coupled chromatin remodeling; part of positive regulation of transcription by RNA polymerase II) PMID:30867594

GO term: histone serotonyltransferase activity
Catalysis of the reaction: L-glutaminyl-[histone] + serotonin = 5-serotonyl-L-glutamyl-[histone] + NH4+.
Identifier: GO:0120295
Parent terms: is a peptide serotonyltransferase activity; is a histone modifying activity
